ZIC3 (Zic family zinc finger 3)
Homo sapiens, ChEA3 tissue library, other lower GI

Content: genes co-expressed with the factor in samples of this tissue

Co-expressed genes (300):
RP11-263C16.2, MTCO1P45, MTCYBP4, MTCO1P7, MTND2P13, SPRR1A, RP3-477M7.6, MTCO1P3, CRNN, MTND4LP1, SPATA31E2P, SPRR3, MTND5P4, MTCO1P46, SPRR2A, MTND4P6, MTCO3P27, SPRR1B, INS, C11orf86, AC087651.1, RP11-646I19.1, AKR7A3, MTND6P19, RP11-74B21.1,
NR0B2, MTND3P25, SLURP1, SERPINA12, DGAT2L7P, TBX10, RP11-809N8.5, SLC9A3P2, SSUH2, MARK2P13, MTND5P29, CRCT1, MTCO1P12, LRIT1, C1QTNF12, GNG13, LTK, RP11-927P21.4, MTND4P21, KRT78, BPIFA1, GUCA2B, NR5A1, MYL2, APOBEC1,
SPATA31D3, IGSF23, CTC-661I16.2, HAPLN2, GGN, MTCO2P2, VTI1BP3, CASP16P, RP11-192C21.3, SFTPC, NMRK2, OSGIN1, CYP11B1, TRIM15, CRYBG2, PLA2G2E, MTCO1P53, RP11-1281K21.10, RP11-336A10.7, KRTAP9-1, DEFB118, REXO1L6P, TIGD3, HAPLN4, RP11-163O19.11,
RP11-173M1.3, DUX4L17, IVL, MTND2P24, ABCG5, CT476828.20, MTCO1P18, CTD-2014B16.1, NDUFA3P6, GEMIN8P4, RP11-1149M3.2, MTCYBP13, ARL14, MTCO3P38, FMO11P, PPP1R14D, MTND1P20, ACY3, NEU4, TMEM132E, SFTPA1, EEPD1, SFTPA2, Z69890.1, GPRIN2,
ASPDH, CREB3L3, GLTPD2, RP11-193H5.9, CYP11B2, MED15P6, NKX2-1, NPPB, KIFC3, NEU2, AP000358.5, MTND1P27, SFTPB, RP11-404E12.1, ESRRA, TMEM86B, ADI1, ASB5, RAB17, LHB, CEACAM18, CBR1, CIDEC, KLKB1, AKR1B10,
RP3-399J4.1, AC073325.2, SPRR2D, BAIAP2L2, ERICH4, CDC42BPG, RARRES2P3, PRKCZ, RP11-392L5.2, PEPD, MTND4P4, RP11-644F5.15, SPRR2E, PHGR1, MTCO1P23, SLC39A4, BEGAIN, ITPKA, MYBPC3, PDX1, B3GNT8, MATN4, PCYT2, SLC35G3, NHERF4,
MB, SERPINB13, C2orf78, TMEM82, OR56B3P, SYT8, MYH6, ACADS, TRAF4, HNRNPRP2, TM4SF5, RP11-156G14.6, TBC1D3G, GSG1L2, AC236040.1, NAGS, PPP1R26P4, NAT2, HIP1R, RP11-260A9.1, PTK6, SULT4A1, PARP12, SLC51B, MTRNR2L13,
RBP3, ACTG1P22, IL36A, SPEM1, CIMAP2, KRT8P38, SFRP5, CYP2D6, SLC25A1P1, PRKCD, TMEM150B, CENPVL3, MROH6, RP11-528M18.3, RP11-564C4.4, WI2-2373I1.1, MTND6P16, FRG2IP, LL22NC03-123E1.5, CARD10, PPDPFL, RP11-747H12.1, TP53I13, SALL4P1, GKN1,
CYP4F36P, MSGN1, DUX4L19, HEBP1, HACL1, AL022237.3, MTCYBP12, RP11-707M1.7, CNGA2, CYP4F9P, SAGE3P, ZMYND15, TCAP, PTCD2P1, ACBD4, AC007347.1, DEFA11P, CMBL, RPL29P33, NGEF, RP1-206D15.5, TREHP1, C1orf115, RILP, ARHGEF16,
MTCO3P10, USP17L23, GPT, MLXIPL, CBLC, RHCG, MTND1P23, OR10H5, SLC2A5, FKBP1B, ATG3P1, TKFC, RP6-99M1.1, IGLV3-12, SIGLEC12, SLC6A13, NKX2-5, ABTB2, RP11-74M13.3, ALS2CL, ZNF488, SERBP1P4, MTND3P19, TM4SF4, GEMIN2P2,
CTAG2, ELMO3, VENTXP7, MTCO1P11, COMTD1, RP11-147B8.4, CDRT15P10, ADAT3, DQX1, FBP1, PPP1R16A, CCDC63, TMEM253, PLAAT2, RASL11A, RP11-331F4.4, SPATA31E3P, IGHV1OR15-3, TRMT112P4, RP11-47A17.2, CCL15, RP11-348M3.2, BRME1, SOD1P1, CLUHP8,
HTATIP2, RP11-20D14.4, AC003005.4, MIGA2, GPR35, KRT2, VILL, SLC5A11, RP11-196D18.2, CAPN13, GATA4, OR10T1P, RP11-109P14.2, CYP4F12, UCN, RP11-230C9.1, SPRR2F, RP11-554D14.1, RP11-263F14.3, RPL23AP41, RGS2, RP13-279N23.2, RP11-164A6.1, SPRN, AKR1C3
